Organism: Gallus gallus
Source: Gene Ontology annotations
Aspect: biological process
Evidence codes: IBA biological aspect of ancestor; IEA electronic annotation; ISS sequence or structural similarity

Genes annotated directly (11):
- MDGA1 (MAM domain containing glycosylphosphatidylinositol anchor 1): involved in, IEA; ISS
- ASTN2 (astrotactin 2): involved in, IEA; IBA
- FYN (FYN proto-oncogene, Src family tyrosine kinase): involved in, ISS
- KIAA0319 (KIAA0319): involved in, IBA; IEA
- ASTN1 (astrotactin 1): involved in, IEA; IBA
- POMGNT2 (protein O-linked mannose N-acetylglucosaminyltransferase 2 (beta 1,4-)): involved in, ISS; IEA
- PAFAH1B1 (platelet activating factor acetylhydrolase 1b regulatory subunit 1): involved in, IBA; IEA
- NTRK2 (neurotrophic receptor tyrosine kinase 2): involved in, IEA; ISS
- CCK (cholecystokinin): involved in, ISS
- RELN (reelin): involved in, IEA; IBA; ISS
- DISC1 (disrupted in schizophrenia 1): involved in, IBA; IEA

Genes annotated directly: involved in, IEA (10):
RAPGEF2 GPM6A CEP85L LRP12 DCX NRP2 RAC1 TUBGCP2 FAT3 EOMES

Genes annotated directly: involved in, IBA (14):
SH3RF1 NAV1 Q90610 DAB1 A0A8V0XW03 TUBB2A KIAA0319L ACAP3 NEO1 P09203 DCDC2 TUBB2B ABI3 SDCCAG8

Further genes annotated to more specific terms (5):
- PTK2 (protein tyrosine kinase 2)
- LHX1 (LIM homeobox 1)
- SOX1 (SRY-box 1)
- ZMIZ1 (zinc finger MIZ-type containing 1)
- SEMA3E (semaphorin 3E)

GO term: neuron migration
The characteristic movement of an immature neuron from germinal zones to specific positions where they will reside as they mature.
Identifier: GO:0001764
Synonyms: neuron chemotaxis; neuronal migration
Parent terms: is a cell migration; part of generation of neurons
Child terms with annotated genes: gonadotrophin-releasing hormone neuronal migration to the hypothalamus (2); motor neuron migration (3); radial glia-guided pyramidal neuron migration (2); interneuron migration (1)
